# PMC8713783-pnas.2113178118.sd02.xlsx-DN Genes L-L2 3

Organism: Homo sapiens
Source: Enrichr library Rummagene signatures
Set type: gene sets mined from supplementary tables of open-access papers
Resource: https://rummagene.com/

Labelled down (29):
AGBL4 APBB1 ATP1A1 ATP1A3 ATP1B1 CALM1 CTNND2 DPP6 DRD1 ETFB GRM5 HSP90AA1 HSP90AA4P IL1RAPL1 KCNMA1 LRRC7 MACROD2 NLGN1 NRG3 OPCML PHACTR1 PPP1R1B RAC1 RBFOX1 RYR2
SEZ6L2 SNAP25 TMSB4X TRAPPC2L

Study: PMC8713783
